Gene list: KEGG_MEDICUS_REFERENCE_SLIT_ROBO_SRGAP1_SIGNALING_IN_PODOCYTE
Species: Homo sapiens
Database: MSigDB 2026.2.Hs, KEGG MEDICUS pathways
Description: Pathway Definition from KEGG: SLIT2 == ROBO2 -> SRGAP1 -| (MYH9/10/14+MYL9/12+MYL6). SLIT-ROBO-SRGAP1 signaling in podocyte. Pathway ID: N01944. Pathway type: Reference. Pathway class: nt06546 IgSF CAM signaling.
Exact source: N01944

Members (11):
- MYL12A (myosin light chain 12A)
- ROBO2 (roundabout guidance receptor 2)
- MYH9 (myosin heavy chain 9)
- MYH10 (myosin heavy chain 10)
- SLIT2 (slit guidance ligand 2)
- MYL12B (myosin light chain 12B)
- MYH14 (myosin heavy chain 14)
- SRGAP1 (SLIT-ROBO Rho GTPase activating protein 1)
- MYL6 (myosin light chain 6)
- MYL9 (myosin light chain 9)
- MYL6B (myosin light chain 6B)
